actin filament-based process
Gallus gallus, Gene Ontology annotations

Any cellular process that depends upon or alters the actin cytoskeleton, that part of the cytoskeleton comprising actin filaments and their associated proteins.

Identifier: GO:0030029
Parent terms: is a cellular process
Child terms with annotated genes: actin cytoskeleton organization (366); actin filament-based movement (47); actin filament severing (11)
Aspect: biological process
Further genes annotated only to more specific terms: 394
Evidence codes: IEA electronic annotation

Genes annotated directly (2):
- PARVA (parvin alpha): involved in, IEA
- PARVB (parvin beta): involved in, IEA
